QUINPIROLE
Homo sapiens, DSigDB

Evidence: ChEMBL activity

Targets (5):
- DRD2 (dopamine receptor D2)
- TDP1 (tyrosyl-DNA phosphodiesterase 1): Potency 281.8 nM
- DRD3 (dopamine receptor D3)
- THRB (thyroid hormone receptor beta): Potency 35481.3 nM
- EHMT2 (euchromatic histone lysine methyltransferase 2): Potency 25118.9 nM
